microRNA set: Inflammatory mediator regulation of TRP channels
Species: Rattus norvegicus
Database: miEAA, KEGG mature

microRNAs (14):
rno-miR-320-3p, rno-miR-350, rno-miR-145-5p, rno-miR-30c-1-3p, rno-miR-206-3p, rno-miR-181d-3p, rno-miR-24-3p, rno-miR-30c-5p, rno-miR-203a-3p, rno-let-7d-5p, rno-miR-384-5p, rno-miR-133a-3p, rno-miR-1-3p, rno-let-7a-5p
